GO term: POZ domain binding
Species: Rattus norvegicus
Database: Gene Ontology annotations
Description: Binding to a POZ (poxvirus and zinc finger) domain of a protein, a protein-protein interaction domain found in many transcription factors.
Identifier: GO:0031208
Synonyms: broad-complex, tramtrack, and bric-a-brac domain binding; BTB domain
Parent terms: is a protein domain specific binding
Aspect: molecular function
Evidence codes: IEA electronic annotation; IPI physical interaction; ISO sequence orthology; ISS sequence or structural similarity

Genes annotated directly (5):
- Atxn1 (ataxin 1): enables, ISO
- Atxn1l (ataxin 1 like): enables, IEA; ISO
- Cul3 (cullin 3): enables, ISS; IEA; ISO
- Klhl17 (kelch-like family member 17): enables, IPI with RGD:709444 PMID:12063253
- Zbtb21 (zinc finger and BTB domain containing 21): enables, ISO
